Organism: Aspergillus nidulans FGSC A4
Source: Gene Ontology annotations
Aspect: cellular component
Evidence codes: IBA biological aspect of ancestor

Genes annotated directly (1):
- ANIA_04478 (putative cation chloride cotransporter): is active in, IBA

GO term: apical plasma membrane
The region of the plasma membrane located at the apical end of the cell.
Identifier: GO:0016324
Parent terms: is a plasma membrane region; part of apical part of cell
